Organism: Drosophila melanogaster
Source: FlyBase gene groups

Members (14):
CG34177, CG14132, CG15201, CG15203, CG2444, CG15199, Vago, ssp7, CG15202, CG1552, CG34215, CG31997, CG34178, CG34460

Gene group: Single von willebrand factor type c domain proteins (SVWC)
Identifier: FBgg0002153
